Organism: Saccharomyces cerevisiae S288C
Source: Saccharomyces Genome Database phenotype annotations

Genes whose perturbation gives this phenotype (1):
- CDC42 (Rho family GTPase CDC42): reduction of function, classical genetics PMID:16200521

Further genes annotated to more specific terms (6):
- EDE1 (Ede1p)
- RVS161 (amphiphysin-like protein RVS161)
- SHE4 (She4p)
- SLA1 (cytoskeletal protein-binding protein SLA1)
- SRV2 (adenylate cyclase-binding protein)
- VRP1 (Vrp1p)

Phenotype: filamentous growth: abnormal
Growth in a threadlike, filamentous shape.
Child terms with annotated genes: filamentous growth: abnormal (hydroxyurea) (6)
